apoptosome
Xenopus tropicalis, Gene Ontology annotations

A multisubunit protein complex involved in the signaling phase of the apoptotic process. In mammals it is typically composed of seven Apaf-1 subunits bound to cytochrome c and caspase-9. A similar complex to promote apoptosis is formed from homologous gene products in other eukaryotic organisms.

Identifier: GO:0043293
Parent terms: is a protein-containing complex; part of cytosol
Aspect: cellular component
Evidence codes: IEA electronic annotation

Genes annotated directly (1):
- apaf1 (apoptotic peptidase activating factor 1): part of, IEA
